FTH1P3 (Homo sapiens): relations recorded in curated interaction databases

FTH1P3 interacts with MOV10 (BioGRID) [PMID 22658674].